# HK2

Organism: Homo sapiens
Source: Harmonizome dataset CCLE Cell Line Gene CNV Profiles
Set type: cell line
Association: gene-cell line associations by copy number variation of gene across cell lines
Measurement: copy number variation by microarray

An immortalized proximal tubule epithelial cell line from normal adult human kidney. (BRENDA Tissue and Enzyme Source Ontology, BTO_0003575)

High copy number (19):
MIR548W, GGT8P, VAV3, TAF4, CACNA1B, TCTN2, CLEC18B, OPRL1, LOC283922, ATP11A, NRXN3, PDPR, OR2T27, IMMP2L, PRSS46P, FRMPD2B, SLC35E2A, CDK11A, CDK11B

Low copy number (90):
SNX29P1, MROH7, MROH7-TTC4, RPS4Y2, FOXD4L5, AQP7P3, LOC728989, C8orf33, CNGB3, LOC440896, LOC100132352, ZNG1E, FOXD4L3, C18orf61, PDE4DIP, TRHDE, UTP4, PRUNE2, PGM5P2, SORL1, TRMT9B, NEB, FOXD4L6, ZNG1F, RPSAP9,
RFK, MIR548AU, TLE4, VPS13A-AS1, FOXB2, CEP78, C9orf40, CARNMT1, ZFAND5, GDA, PCA3, ALDH1A1, FLJ20518, PSAT1, VPS13A, SCN3B, TRPM6, C9orf57, MIR204, IKBKE, NMRK1, RORB, SMC5-DT, MAMDC2-AS1, CFAP95-DT,
PTAR1, CEMIP2, ABHD17B, GNAQ, ANXA1, KLF9, SMC5, PGM5-AS1, C9orf85, PABIR1, PRKACG, BANCR, ENTREP1, TMEM252, CRHR1, OSTF1, CFAP95, PGM5, NPIPB3, LOC100190986, SMG1P3, GNA14, CHRM3, TJP2, HECW1,
LTBP1, NBPF11, EPB41L2, GPHN, GCNT1, TRPM3, FXN, EFR3A, TMC1, CFHR3, PIP5K1B, PCSK5, FAM27B, PTGER4P2-CDK2AP2P2, GLIDR
